Regulator: CREBBP (CREB binding lysine acetyltransferase)
Organism: Homo sapiens
Source: RegNetwork

Targets (240):
ACTA2, ACVR1, AIRE, ALOX15, ALX1, AP1B1, AR, ATF1, ATF4, BCL3, BRCA1, CALCOCO1, CAMK4, CARM1, CCK, CDC25B, CDH2, CDK5RAP3, CDKN1A, CDKN2B, CDX2, CEBPA, CEBPB, CEBPD, CHUK,
CITED1, CITED2, CNOT3, CPAP, CREB1, CREB3, CREB3L1, CREB3L2, CREB3L3, CREB3L4, CREB5, CREBBP, CREM, CRX, CSF2, CSK, CSNK2A1, CSNK2A2, CTBP1, CTNNB1, CUX1, DACH1, DAXX, DDX5, E2F1,
E2F5, EBF1, EGFR, EGR1, EID3, EIF2B1, ELF3, ELK1, EP300, EPAS1, ESR1, ETS1, ETS2, EWSR1, EZH2, FGFR1, FHL2, FOXM1, FOXO1, FOXO4, GABPA, GAK, GATA1, GCM1, GLI3,
GMEB1, GMEB2, GTF2B, H3-3A, HDAC1, HDAC3, HIF1A, HINFP, HIPK2, HLF, HMGA1, HNF1A, HNF1B, HNF4A, HOXA10, HOXA11, HOXA9, HOXB1, HOXB2, HOXB3, HOXB4, HOXB6, HOXB7, HOXB9, HOXD10,
HOXD4, HSF1, HTT, IKBKG, IL4, INSM1, IRF1, IRF3, IRF7, JDP2, JUN, KAT2A, KAT2B, KAT5, KHDRBS1, KLF13, KLF4, KLF5, KMT2A, KPNA2, LEF1, MAF, MAFG, MAML1, MAML2,
MBD2, MDC1, MDM2, MECOM, MED25, MGMT, MITF, MSH2, MSH6, MSX1, MYB, MYBL1, MYBL2, MYC, MYOD1, N4BP2, NAP1L1, NCOA1, NCOA2, NCOA3, NCOA6, NEUROG1, NFATC2, NFATC4, NFE2,
NFE2L2, NFIA, NFIC, NKX2-1, NLK, NPAS2, NPAT, NR3C1, NUP98, ONECUT1, PAX5, PCK2, PCMT1, PELP1, PHOX2A, PIAS1, PML, POLR2A, POU1F1, POU2F3, PPARA, PRKACA, PRKACB, PRKACG, PRKCD,
PRKX, PROX1, PSMC5, PTGS2, PTMA, RAD51, RARA, RBBP4, RBCK1, RBPJ, RBPJL, RELA, RPS6KA1, RPS6KA3, RPS6KA5, RS1, RXRG, S100A4, SERTAD1, SERTAD2, SERTAD3, SH3GL1, SMAD2, SMAD3, SMAD4,
SND1, SNIP1, SOX9, SPI1, SPIB, SRCAP, SREBF1, SREBF2, SRF, SS18L1, STAT1, STAT2, STAT3, STAT4, STAT5A, STAT5B, STAT6, SUV39H1, TACC2, TCF12, TCF3, TCF7, TCF7L1, TCF7L2, TDG,
TGS1, THRA, TP53, TP73, TRERF1, TRIM22, TRIP10, TRIP4, UBTF, VDR, WT1, YWHAH, ZBTB17, ZBTB2, ZNF639
